microRNA set: Pediatric glioma
Species: Homo sapiens
Database: miEAA, MNDR precursor

microRNAs (8):
- hsa-mir-19a
- hsa-mir-19b-1
- hsa-mir-513b
- hsa-mir-17
- hsa-mir-20a
- hsa-mir-769
- hsa-mir-92a-1
- hsa-mir-1321
